# PMC7461813 F2

Organism: Homo sapiens
Source: Enrichr library PFOCR Pathways 2023
Set type: genes read from a pathway figure of a published paper
Resource: https://pfocr.wikipathways.org/

Genes (14):
- MMP9 (matrix metallopeptidase 9)
- JAK2 (Janus kinase 2)
- MMP2 (matrix metallopeptidase 2)
- MTOR (mechanistic target of rapamycin kinase)
- STAT3 (signal transducer and activator of transcription 3)
- BAX (BCL2 associated X, apoptosis regulator)
- TM4SF1 (transmembrane 4 L six family member 1)
- DDR1 (discoidin domain receptor tyrosine kinase 1)
- DVL2 (dishevelled segment polarity protein 2)
- KRAS (KRas proto-oncogene, GTPase)
- SOX2 (SRY-box transcription factor 2)
- ADAM23 (ADAM metallopeptidase domain 23)
- CDH2 (cadherin 2)
- PCNA (proliferating cell nuclear antigen)

Study: PMC7461813
